# STRYCHNINE

Organism: Homo sapiens
Source: Harmonizome dataset DGIdb Drug Targets 2026
Set type: drug
Association: protein-drug associations by data aggregation and curation
Measurement: association by data aggregation

Genes (12):
TAS2R10 CHRNA9 CHRNA10 GLRA3 TAS2R46 GLRA2 GLRA1 CHRM5 CHRM4 CHRM2 CHRM3 CHRM1

Link: https://dgidb.org/results?searchType=drug&searchTerms=STRYCHNINE
